Organism: Mus musculus
Source: Gene Ontology annotations
Aspect: molecular function
Evidence codes: IBA biological aspect of ancestor; IEA electronic annotation; IGI genetic interaction; ISO sequence orthology; ISS sequence or structural similarity

Genes annotated directly (4):
- Chpf2 (chondroitin polymerizing factor 2): enables, IEA; ISO (part of chondroitin sulfate proteoglycan biosynthetic process; occurs in Golgi apparatus) PMID:18316376
- Chsy1 (chondroitin sulfate synthase 1): enables, IGI with Chpf (part of chondroitin sulfate proteoglycan biosynthetic process) PMID:22952769; IEA; IBA; ISO
- Chsy3 (chondroitin sulfate synthase 3): enables, IGI with Chpf (part of chondroitin sulfate proteoglycan biosynthetic process) PMID:17253960; IEA; ISS; IBA; 1 more
- Chpf (chondroitin polymerizing factor): enables, IGI with Chsy3 (part of chondroitin sulfate proteoglycan biosynthetic process) PMID:17253960; IGI with Chsy1 (part of chondroitin sulfate proteoglycan biosynthetic process) PMID:22952769; IEA; ISO

GO term: N-acetylgalactosaminyl-proteoglycan 3-beta-glucuronosyltransferase activity
Catalysis of the reaction: N-acetyl-beta-D-galactosaminyl-(1,4)-beta-D-glucuronosyl-proteoglycan + UDP-alpha-D-glucuronate = beta-D-glucuronosyl-(1,3)-N-acetyl-beta-D-galactosaminyl-(1,4)-beta-D-glucuronosyl-proteoglycan + UDP.
Identifier: GO:0050510
Synonyms: N-acetylgalactosaminyl-proteoglycan 3-b-glucuronosyltransferase activity
Parent terms: is a glucuronosyltransferase activity
